Organism: Homo sapiens
Source: ChEA3 tissue library, lung
Content: genes co-expressed with the factor in samples of this tissue

Co-expressed genes (300):
SNRPD2P2, RP11-93I21.2, OR11I1P, VN2R1P, OR52A5, SDCBP2P1, RPL7AP25, RP11-467I20.5, RP11-371E8.2, AC105443.2, RP11-2L13.1, ATP5MGP5, OFD1P18Y, OR4C1P, RPS27P12, XXBAC-B33L19.10, RP11-536P16.4, RP11-317P15.6, RP11-349A22.3, AC104308.2, DEFB131A, RP11-186O14.7, RP4-724P12.2, RP11-702F3.2, ARMC8P1,
CHORDC2P, DEFB107B, CSN1S2AP, RP11-567B20.2, CHCHD2P1, RP11-242C24.3, OR4C7P, DUXAP3, RP11-536P16.8, RP11-107C16.2, RPL7AP23, LLPHP2, AC027124.2, CUBNP2, RP11-973N13.2, DEFB107A, RP11-432M8.21, RP11-119F7.6, RP11-529A4.5, SMIM23, RP1-102E24.6, CTBP2P2, RP11-1058G23.1, RP11-21G20.4, HNRNPA1P11,
KRT18P40, RPS27P1, CFTRP1, RP11-568J23.7, MTND2P20, RP11-758B24.1, RPL17P35, RP11-57G22.1, RP3-474G15.1, RP11-52M17.1, UCMA, RP11-299A16.1, OR4K8P, RFPL3, RP11-66B24.3, OR51N1P, AP000936.5, CTSLP1, RP5-937E21.1, EIF4EBP2P1, OR8G2P, RPSAP50, CTD-2553L13.7, RP4-607J2.1, RPS15AP27,
CATSPER4, AC087499.7, RP11-395L14.13, ELOCP30, AKR1B1P8, DPRXP2, TUBB4BP6, RP11-314N2.2, AC019185.2, RP11-226P1.1, IFNWP9, RP11-728L1.1, FTH1P26, HIGD1AP6, RP11-169D4.3, RAG2, RP11-588F10.1, RPS17P11, RP11-224P11.1, RPL7L1P11, TRIM60P11Y, DMP1, EPCIP, MSANTD2P1, RP11-700F16.2,
CTC-457E21.4, KRTAP5-7, MESTP3, MTCYBP20, TMA16P1, PRR30, CBX1P3, RPL23AP83, FABP7P2, PRELID3BP11, RP11-62C3.8, HMGB1P28, TRBV6-7, CRIP1P3, OFD1P17, OR51R1P, RP6-127F18.2, RP11-169K19.1, SEMG1, LA16C-60G3.6, AC009091.1, OR7E116P, ALOX12P1, OOSP2, ZPBP,
TRIM49B, RP13-140E4.1, CTD-2313N18.8, AC015922.5, SGO1P1, SSMEM1, ZSWIM5P3, YBX1P5, CTD-2372A4.1, ELOCP31, TRIM49D1, VN1R67P, RP11-313I2.8, KLF17P2, CTC-447K7.1, GCNT1P5, SLC9B1P4, CTD-2522B17.8, CTB-179I1.1, RP1-66C13.4, TAAR3P, CTD-2384B9.1, CYCSP10, SPATA31D4, FAM231C,
RP11-342M3.2, C8orf89, NEK2P4, HMGN1P6, BCL9P1, RP11-439E19.6, AC133551.1, AKAP4, APOOP1, CTD-2008P7.6, AC135999.2, ALOX15P2, HMGA1P7, HSPA8P13, AC005033.6, C20orf173, HIGD1AP17, HADHAP1, SMARCE1P5, RP11-571E6.4, HSPE1P16, TSBP1, MTCO1P45, OR4C2P, TGM4,
CSNK1A1L, NMNAT1P3, GPR88, RP11-241F15.5, RP11-317F20.2, RP11-690C23.4, KRTAP12-1, RP13-93L13.1, RP4-799G3.2, PYDC2, RP11-474C8.3, AC074367.1, NEK2P2, MOGAT2, OR14L1, SLC9B1P2, SUCLA2P3, RBM48P1, RAB5CP2, GOLGA6B, RP11-160C18.2, RPS3AP3, HMGN2P23, CLEC2L, AC011742.3,
RP1-273P12.1, CTA-268H5.9, RP11-432I13.6, AC005351.1, ARL2BPP6, FEM1AP4, WHR1B, OR14C36, IFNWP5, NPM1P42, CRYGB, AC126365.1, CRISP1, STRCP1, RP11-329J18.4, PAICSP3, UQCRHP3, RD3L, IGHV1OR15-3, NLRP14, CCT8L2, NLRP9, ASS1P10, SLC4A9, NUDT19P4,
IQCF1, NF1P5, CTD-2396E7.7, EGF, CDY18P, OR2AG2, OR2U1P, RP11-48O20.5, AC020915.2, RP11-643G16.3, CYP19A1, AC092066.6, TUBB8P8, METTL21EP, FAM194C, NBPF21P, DHX9P1, NTAN1P3, CRYBB1, RP11-223J15.2, XK, MIX23P5, RP11-445P17.6, AGBL5, FARSBP1,
HMGB3P12, OR4K16P, KYNUP1, SCML2P1, AC009133.23, SLC35E1P1, SLC22A24, OR1A2, PF4V1, AC009965.1, MRPS18BP2, KRT8P27, OR7E36P, RPL23AP24, RP11-613F22.7, PPP3R2, AKR1B1P7, MTND4P25, BRDTP1, GSTM5P1, THUMPD3P1, RP11-439A17.5, OR4D8P, CHRNA2, BTBD7P2,
DDX4, RP11-369K17.2, MTND2P19, RP11-481A20.10, OR51B5, ZSCAN5B, RP1-69B13.2, RP11-432M8.4, RP11-554D14.5, PRAMEF32P, HSFX1, RP11-345F18.1, RP11-814E24.3, NPM1P45, RP11-578F21.9, RP6-99M1.1, HNRNPA1P37, OST4, OR5A1, MS4A13, OR10AE1P, PGGT1BP1, LSMEM1, TRIM58, PSMC1P13

Transcription factor: SPZ1 (spermatogenic leucine zipper 1)
